# trimethylarsine oxide

Organism: Homo sapiens
Source: Harmonizome dataset CTD Gene-Chemical Interactions
Set type: chemical
Association: gene-chemical associations by manual literature curation
Measurement: association by literature curation

An arsine oxide that has formula C3H9AsO. (Chemical Entities of Biological Interest Ontology, CHEBI_27131)

Genes (7):
ABCC2 ABCC1 AS3MT TNF ABCC3 GSTM1 GSTA2

Link: http://ctdbase.org/detail.go?type=chem&acc=C052920
